# Diaphanospondylodysostosis ORPHA:66637

Organism: Homo sapiens
Source: Enrichr library Orphanet Augmented 2021
Set type: genes associated with a disease
Resource: http://www.orphadata.org/

Genes (101):
ADAMTS1, ADAMTS12, ADAMTSL1, ADGRL2, AMOTL2, ANGPTL2, ANTXR1, BGN, BMPER, CACNA2D1, CALD1, CAP2, CCDC80, CDH11, CHSY3, COL12A1, COL16A1, COL1A2, COL3A1, COL4A1, COL4A2, COL5A1, COL5A2, DDR2, DKK3,
DLC1, DZIP1, EDIL3, EDNRA, EFEMP1, EML1, FAT4, FBN1, FBXL7, FERMT2, FGF2, FIBIN, FIGN, FLNC, FN1, FNDC4, FRMPD4, FSTL1, GFRA1, GJA1, GLRB, GPC6, GPR176, HSPB8, HTRA1,
IGFBP5, ITSN1, JCAD, KCNT2, LAMA4, LARP6, LHFPL6, LIFR, LMOD1, MAP1B, MPDZ, NGF, NID2, NTM, NUAK1, PAMR1, PAPPA, PARVA, PCDH18, PDE1C, PDGFRA, PHLDB1, PLOD2, PLSCR4, PPP1R3C,
PRICKLE2, PRKG1, PRRX1, PTPN21, PTPRG, RASSF8, RBMS3, RGS4, RSPO3, RUNX1T1, SCARA3, SEMA6D, SLC16A2, SLIT2, SLIT3, SMARCA1, SNAI2, SULF1, SVEP1, TENM3, THY1, TLN2, TMEM47, TPM1, TRPC4,
ZFHX4
